# GO2000114 regulation of establishment of cell polarity

Organism: Homo sapiens
Source: miEAA, miRWalk GO mature

microRNAs (35):
- hsa-miR-23b-3p
- hsa-miR-146a-5p
- hsa-miR-128-3p
- hsa-miR-1226-3p
- hsa-miR-183-5p
- hsa-miR-10a-5p
- hsa-miR-186-5p
- hsa-miR-148b-3p
- hsa-miR-100-5p
- hsa-miR-877-3p
- hsa-miR-196b-5p
- hsa-miR-18a-5p
- hsa-miR-92a-3p
- hsa-miR-518b
- hsa-miR-125a-3p
- hsa-miR-584-5p
- hsa-miR-30c-2-3p
- hsa-miR-324-3p
- hsa-miR-296-3p
- hsa-miR-26b-5p
- hsa-miR-155-5p
- hsa-miR-335-5p
- hsa-miR-138-5p
- hsa-miR-744-5p
- hsa-miR-132-3p
- hsa-miR-1-3p
- hsa-miR-124-3p
- hsa-miR-10b-5p
- hsa-miR-215-5p
- hsa-miR-1180-3p
- hsa-miR-324-5p
- hsa-miR-29b-3p
- hsa-miR-211-5p
- hsa-miR-192-5p
- hsa-miR-877-5p
